GO term: NAD binding
Species: Escherichia coli K-12
Database: Gene Ontology annotations
Description: Binding to nicotinamide adenine dinucleotide, a coenzyme involved in many redox and biosynthetic reactions; binding may be to either the oxidized form, NAD+, or the reduced form, NADH.
Identifier: GO:0051287
Synonyms: nicotinamide adenine dinucleotide binding
Parent terms: is a adenyl nucleotide binding
Child terms with annotated genes: NAD+ binding (13); NADH binding (4)
Aspect: molecular function
Evidence codes: IBA biological aspect of ancestor; IDA direct assay; IEA electronic annotation; IMP mutant phenotype; IPI physical interaction; ISS sequence or structural similarity

Genes annotated directly (9):
- hdhA (7-alpha-hydroxysteroid dehydrogenase): enables, IDA PMID:8672472
- nuoF (NADH:quinone oxidoreductase subunit F): enables, IMP PMID:19061856; IEA; ISS PMID:7690854
- gapA (glyceraldehyde-3-phosphate dehydrogenase A): enables, IPI with gapA PMID:10190977; IDA PMID:19542219; IEA
- ugd (UDP-glucose 6-dehydrogenase): enables, IEA; ISS
- nadK (NAD kinase): enables, IDA PMID:15855156; IEA
- pdxB (erythronate-4-phosphate dehydrogenase): enables, IDA PMID:7751290; IEA
- rfbB (dTDP-glucose 4,6-dehydratase 1): enables, IDA PMID:4307450
- epd (D-erythrose-4-phosphate dehydrogenase): enables, IDA PMID:7751290; IEA; IBA
- trkA (NAD-binding component of Trk potassium transporters): enables, IDA PMID:8412700

Genes annotated directly: enables, IEA (33):
ahpF, argC, asd, cysG, dapB, dmlA, fabG, fadJ, garR, ghrA, ghrB, glxR, gpsA, hisD, hycE, hyfG, icd, kduD, ldhA, leuB, maeA, maeB, mhpF, nuoC, patD,
pdxA, serA, usg, wecC, wrbA, ygbJ, yihU, yraR

Complexes and other annotated entities (2):
- NAD(P) transhydrogenase complex: enables, IDA PMID:8941721
- fadJI fatty acid oxidation complex, anaerobic conditions: enables, IDA PMID:12270828

Further genes annotated to more specific terms (13):
- arnA (fused UDP-4-amino-4-deoxy-L-arabinose formyltransferase/UDP-glucuronate dehydrogenase)
- aroB (3-dehydroquinate synthase)
- fabI (enoyl-)
- fadB (multifunctional enoyl-CoA hydratase, 3-hydroxyacyl-CoA epimerase, Delta(3)-cis- Delta(2)-trans-enoyl-CoA isomerase, L-3-hydroxyacyl-CoA dehydrogenase)
- galE (UDP-glucose 4-epimerase)
- gltA (citrate synthase)
- ligA (DNA ligase)
- melA (alpha-galactosidase)
- metL (fused aspartate kinase/homoserine dehydrogenase 2)
- paaH (3-hydroxyadipyl-CoA dehydrogenase)
- thrA (fused aspartate kinase/homoserine dehydrogenase 1)
- tyrA (fused chorismate mutase/prephenate dehydrogenase)
- yiaK (2,3-diketo-L-gulonate reductase)
